Organism: Homo sapiens
Source: ChEA3 tissue library, ovary
Content: genes co-expressed with the factor in samples of this tissue

Co-expressed genes (300):
RP11-544M22.13, DNAJC3, ZNF165, IRF6, RAP2B, PLAUR, ZBTB43, USP4, BROX, RUBCN, PER2, C6orf62, SGPL1, MTPAP, CCL20, ING3, BCL10, RNF24, SOX4, B3GNT7, PARD6B, ARID5B, DNALI1, DCP1A, ABHD16A,
SERINC5, PAN3, IL1RN, IQCK, CLCF1, SENP5, DEDD, MAP3K8, EFNA1, SAT1, S1PR2, NUDT19, RPL32P1, SLC44A4, IFITM1, TMPRSS3, DAAM1, RP11-80H18.3, TMCO1, SLC25A5P1, DAPP1, ST3GAL1, HNRNPA1P38, CD69, SDE2,
RP11-16E23.4, RPL7P19, LNX1, MAPK1IP1L, BIRC3, HARBI1, KIFAP3, KLF10, CACUL1, NT5DC3, RP11-1035H13.3, TPPP3, ELF3, IFIT3, CNOT9, CHP1, OSER1, IL17C, IFI27, TASP1, SUSD6, EDAR, CFAP126, C10orf95, FAAH2,
MIDEAS, CXCL8, PLEKHG7, SNRPEP2, GLOD5, NME5, HCST, NCOA7, TRAF3IP2, MAK, TBC1D22B, PPIL6, MAP3K13, EMP2, IRF9, LDHAP4, CYB5R2, PAFAH1B2, MPZL3, TPI1, TSPYL1, RPL7P61, BORCS7, ELOBP1, GLUL,
CDR2L, DERL2, EEF1A1P34, HMGN2P4, OSCP1, RP11-320P11.1, USP2, ARLN, GEM, TM4SF1, RPL3P2, CNOT4, PSME2P2, CFAP96, ITPKC, TMEM265, RP11-333A23.1, CTC-487M23.8, APOOL, TSPAN7, RP11-201K10.3, COQ10B, CD9, DCUN1D3, FAM76A,
RPL7P51, SNX27, HLA-DRB2, TMEM87A, FOXO3, RP11-90O23.1, ABI1, CIMIP1, KLF6, ZNF474, RP11-288E14.2, RPL21P12, RP11-886H22.1, CASP2, RRAGB, POLR1C, EIF4EP2, DEPP1, BMPR1B, USP16, SLC25A5P5, RP3-455J7.3, ICA1, PSME2, RBM22,
LCP1, DRG1, SMIM22, PPP3CA, LAPTM4A, TPMT, ELF1, ADAM28, RPL7P59, DOK5, CXCL3, FIG4, KIAA0040, DPAGT1, TMSB4XP4, CXADR, TNFAIP6, LY6G6C, RPL5P35, SLX4IP, RP11-475E11.2, NKX3-1, EFNA5, GAPDHP66, NCSTN,
RP11-500M8.7, IL5RA, LMBRD1, PACRG, SERPINB1, H3-3B, SELENOK, RP11-481E4.1, RP11-49K24.6, SPCS2P4, LCOR, SPCS2, CASP1, TMEM216, RPL7P20, ARRDC3, SLC6A14, RP11-378G13.2, RP3-382I10.7, RAB3D, PTCRA, RP11-333A23.2, RPL7P50, ABHD4, ACVR2A,
PMAIP1, CFAP263, SYT11, LPIN3, RBM7, FRMD4B, PNOC, IKZF5, SLC12A8, TES, B3GALT1, S100A11P1, ETV6, RP11-762I7.5, RPL3P12, RP11-159J3.1, TOB1, TMPRSS4, CHCHD5, CIMAP3, DDX47, TMBIM6, ZMYND10, TRAPPC2, ATP6V1G1,
MTND1P11, RP11-217O12.1, DRC1, ASS1P1, OASL, SKIL, RP6-218J18.2, NUDT3, MPZL2, SLC30A7, RP11-553E24.1, ZNF724, MED28P8, RPL7P13, TNFSF15, DYDC2, AMELX, KIAA1217, YPEL5, HLA-DMA, RP11-419M24.5, SLC25A3P1, KRTAP10-13P, IFNAR1, RP11-139K1.2,
VPS16, OR51H2P, RP11-397E7.4, PUM1, WFIKKN1, RP5-901A4.5, PJA1, CNGA4, UBXN10, RP11-97N10.1, PPP1CB, LGALS7, UBXN11, RP11-747H12.1, SEC31A, SEC22B, CICP11, HLA-DQA2, RP11-510M2.4, KRT8P23, RP4-781L3.1, ANKRD37, PLAAT2, SUMO2P17, PPP1R15B,
ST7, MAGED2, SP110, AC018442.1, C2orf68, NR4A2, DAMA-236L13.20, KRABD4, SLC39A11, CFI, NMI, UCP2, MMP10, RP5-964H19.2, ABCA17P, NPM1P10, CH507-254M2.4, CCNA1, MTND4LP10, EPHA1, SMIM19, SGK1, TMEM41A, RP11-296P7.4, GNL2

Transcription factor: ETV3 (ETS variant transcription factor 3)
